RbsR iModulon
Pseudomonas putida KT2440, iModulonDB, dataset precise321

Regulator: RbsR
Function: Ribose, nicotinic acid catabolism
Category: Carbon
Overlap with the known regulon: precision 71%, recall 71%
Method: independent component analysis of an RNA expression compendium
Expression variance explained: 0.23%

Member genes:
- fpr-I (PP_1638): ferredoxin--NADP(+) reductase [Energy production and conversion]
- rbsB (PP_2454): ribose ABC transporter, periplasmic ribose-binding subunit [Carbohydrate transport and metabolism]
- rbsA-I (PP_2455): ribose ABC transporter - ATP-binding subunit [Carbohydrate transport and metabolism]
- rbsC (PP_2456): D-ribose ABC transporter - permease subunit [Carbohydrate transport and metabolism]
- rbsR (PP_2457): DNA-binding transcriptional repressor [Transcription]
- Nuh (PP_2460): ribonucleoside hydrolase [Carbohydrate transport and metabolism]
- nicC (PP_3944): 6-hydroxynicotinate 3-monooxygenase [Energy production and conversion]
